# VSTM4

Organism: Homo sapiens
Source: miEAA, miRTarBase mature

microRNAs (41):
hsa-miR-4720-5p hsa-miR-1304-3p hsa-miR-4485-5p hsa-miR-6864-3p hsa-miR-2276-3p hsa-miR-3672 hsa-miR-129-5p hsa-miR-4639-3p hsa-miR-6129 hsa-miR-4638-5p hsa-miR-4510 hsa-miR-1285-5p hsa-miR-6890-3p hsa-miR-6133 hsa-miR-4524a-3p hsa-miR-6741-3p hsa-miR-1206 hsa-miR-7106-5p hsa-miR-766-5p hsa-miR-216a-5p hsa-miR-4284 hsa-miR-1321 hsa-miR-6758-5p hsa-miR-3126-3p hsa-miR-6856-5p
hsa-miR-1281 hsa-miR-1247-3p hsa-miR-6778-3p hsa-miR-6868-5p hsa-miR-6130 hsa-miR-6873-5p hsa-miR-6127 hsa-miR-153-5p hsa-miR-8055 hsa-miR-5588-5p hsa-miR-4739 hsa-miR-6794-3p hsa-miR-4799-3p hsa-miR-4756-5p hsa-miR-3128 hsa-miR-1307-3p
